Organism: Xenopus laevis
Source: Gene Ontology annotations
Aspect: biological process
Evidence codes: ISS sequence or structural similarity

Genes annotated directly (1):
- lhx1.L (LIM homeobox 1 L homeolog): acts upstream of or within, ISS

Further genes annotated to more specific terms (3):
sall4.L, sall1.S, sall1.L

GO term: renal vesicle morphogenesis
The process in which the anatomical structures of the renal vesicle are generated and organized. The renal vesicle is the primordial structure of the nephron epithelium, and is formed by the condensation of mesenchymal cells.
Identifier: GO:0072077
Parent terms: is a morphogenesis of an epithelium; part of renal vesicle development; part of nephron epithelium morphogenesis
Child terms with annotated genes: metanephric renal vesicle morphogenesis (3)
